# amelogenesis imperfecta

Organism: Homo sapiens
Source: Rat Genome Database disease ontology annotations
Evidence codes: EXP inferred from experiment; IAGP association of genotype and phenotype; ISO sequence orthology

A dental enamel hypoplasia characterized by abnormal enamel formation.

Genes annotated directly (13):
- ACP4 (acid phosphatase 4): IAGP from ClinVar; IAGP from ClinVar PMID:25741868
- AMELX (amelogenin X-linked): IAGP PMID:8406474
- COL17A1 (collagen type XVII alpha 1 chain): IAGP from ClinVar; IAGP from ClinVar PMID:25741868
- DLX3 (distal-less homeobox 3): IAGP from ClinVar; IAGP from ClinVar PMID:25741868
- ENAM (enamelin): EXP from CTD PMID:15649948; IAGP from ClinVar; IAGP from ClinVar PMID:25741868; 1 more
- FAM20C (FAM20C golgi associated secretory pathway kinase): IAGP PMID:25928877; ISO PMID:22732358
- LTBP3 (latent transforming growth factor beta binding protein 3): EXP from CTD PMID:25669657; IAGP from ClinVar PMID:35998423
- MMP20 (matrix metallopeptidase 20): IAGP from ClinVar PMID:15744043
- PSPH (phosphoserine phosphatase): IAGP from ClinVar PMID:28492532
- RELT (RELT TNF receptor): IAGP from ClinVar PMID:25741868
- SACK1H (scaffolding CK1 anchoring protein H): EXP from CTD PMID:18484629
- SP6 (Sp6 transcription factor): ISO PMID:22676574
- WDR72 (WD repeat domain 72): IAGP from ClinVar; IAGP from ClinVar PMID:24033266; IAGP from ClinVar PMID:25741868; 1 more

Genes annotated directly: IAGP from ClinVar (5):
- CHCHD2 (coiled-coil-helix-coiled-coil-helix domain containing 2)
- COL7A1 (collagen type VII alpha 1 chain)
- SLC24A4 (solute carrier family 24 member 4)
- KLK4 (kallikrein related peptidase 4)
- LAMB3 (laminin subunit beta 3)

Further genes annotated to more specific terms (26):
CNNM4, ROGDI, GPR68, PEX1, AMTN, ADNP, ARID1B, AMBN, CSNK2A1, PEX26, PLCG1, FAM20A, ARSL, ODAPH, BRAF, SLC10A7, STXBP1, ITGB6, PHIP, PEX6, MAP2K1, WWOX, EXOC2, MTOR, DHDDS,
GATAD1

Identifier: DOID:2187
Synonyms: congenital enamel hypoplasia
Parent terms: is a monogenic disease; is a dental enamel hypoplasia
Child terms with annotated genes: amelogenesis imperfecta type 1K (1); Heimler syndrome 1 (4); amelogenesis imperfecta type 1J (1); brachyolmia-amelogenesis imperfecta syndrome (1); amelogenesis imperfecta type 1B (1); amelogenesis imperfecta type 4 (1); amelogenesis imperfecta type 1A (2); amelogenesis imperfecta type 1C (1); amelogenesis imperfecta type 1E (1); X-linked amelogenesis imperfecta hypoplastic/hypomaturation 2 (12); amelogenesis imperfecta type 1H (2); amelogenesis imperfecta type 1F (2); amelogenesis imperfecta type 1G (1); Jalili syndrome (1); Kohlschutter-Tonz syndrome (1); amelogenesis imperfecta type 3 (3); Short Stature, Amelogenesis Imperfecta, and Skeletal Dysplasia with Scoliosis (1); Amelogenesis Imperfecta Hypomaturation Type (6)
